# autosomal dominant intellectual developmental disorder 50

Organism: Drosophila melanogaster
Source: Alliance of Genome Resources disease annotations
Evidence codes: IEA electronic annotation

An autosomal dominant intellectual developmental disorder that has material basis in heterozygous mutation in the NAA15 gene on chromosome 4q31.

Associated genes (1):
- Naa15-16 (N(alpha)-acetyltransferase 15/16): implicated via orthology, IEA based on NAA15 (Hsa)

Identifier: DOID:0080233
Synonyms: autosomal dominant intellectual developmental disorder-50 with behavioral abnormalities; autosomal dominant mental retardation 50; INTELLECTUAL DISABILITY, AUTOSOMAL DOMINANT 50; MRD50; NAA15-RELATED DISORDER
Parent terms: is a autosomal dominant intellectual developmental disorder
